SALL2
Homo sapiens, miEAA, miRTarBase mature

microRNAs (23):
hsa-miR-7111-5p, hsa-miR-6510-5p, hsa-miR-331-3p, hsa-miR-3185, hsa-miR-206, hsa-miR-1-3p, hsa-miR-6870-5p, hsa-miR-615-3p, hsa-miR-1909-3p, hsa-miR-6798-5p, hsa-miR-6825-5p, hsa-miR-484, hsa-let-7b-5p, hsa-miR-106b-3p, hsa-miR-99a-5p, hsa-miR-5698, hsa-miR-4723-5p, hsa-miR-766-5p, hsa-miR-7106-5p, hsa-miR-6081, hsa-miR-6722-3p, hsa-miR-613, hsa-miR-1252-5p
